ZNF131 (zinc finger and BTB domain containing 35)
Homo sapiens, ChEA3 tissue library, breast

Content: genes co-expressed with the factor in samples of this tissue

Co-expressed genes (300):
MPHOSPH9, NAA25, C5orf34, ZZZ3, LIN54, BRCA2, ICE1, NUDT21, PAIP1, SUV39H2, STIL, POLQ, UTP23, RIF1, BCLAF1, OTULIN, ZBTB24, C5orf22, ZNF564, CEP78, USP37, RICTOR, RAD1, ZMYM1, PPAT,
PPP4R2, MIS18BP1, RBM12B, DHX36, TOPBP1, TBC1D31, ZNF451, VWDE, GEN1, ARL5B, MASTL, DNA2, FANCM, CEP57L1, BRIX1, MTBP, FANCD2, TMEM267, SBNO1, FASTKD3, TIGD7, CTDSPL2, TTF2, TFAM, DDX20,
HELLS, GNAI3, NUP155, DCAF13, CCT5, RBL1, BLM, G2E3, PHTF1, PHLPP2, ATR, MSH6, PMS1, SGO1, SMC4, CHD1, SOCS4, METTL14, DBF4, ZNF148, KIF27, SMCHD1, RBAK, SENP6, ERCC6L2,
CENPK, CYRIB, LRRC58, NUP54, MGA, CASP8AP2, HSPA14, NADK2, TEX10, CHML, KIF14, ZC3H14, FIGNL1, RNGTT, TAF1B, CIP2A, RAD18, ZNF507, ZNF280C, DDX18, PRKAA1, SLF2, NAA15, KCNIP4, MATR3,
DNAJC21, WDHD1, U2SURP, CEP192, SENP1, ATAD2B, WDR3, MCM9, TATDN1, CENPI, ZYG11A, NIPBL, BARD1, ZNF286A, MTPAP, CEP350, CPSF2, CCP110, USP1, ZNF614, KNL1, TTK, CEP135, PLK4, BRCA1,
SASS6, CCNE2, RAD51AP1, PHF6, ZNF778, PTCD3, ZBTB11, STX17, ZNF544, RIMOC1, XPO1, ATAD5, NUP50, RAD54B, LARP4, ESCO2, PAPOLG, NANP, PHF20L1, OXNAD1, USP6NL, WDR43, GAS2L3, ZNF510, FAM111B,
THAP12, CMTR2, UTP15, GMPS, ZFP1, FANCB, ZNF639, ZFP69B, SMC6, FAM217B, NUP107, PANK1, TRA2B, ASPM, HAUS3, OTUD6B, EEF1AKMT2, SGO2, SRSF10, CENPE, SRBD1, MCM8, GTF2A1, ELK4, PTPN2,
TMEM65, EIF4E, ZNF525, UBA2, ZNF761, PAPOLA, CPAP, NOL11, PUS7L, KIF20B, UCHL5, PSMC6, ZFP30, SRFBP1, PRPF40A, NUCKS1, RPAP3, MMS22L, NCBP1, FAM76B, ZNF644, ZFR, TMEM161B, FBXO5, NUP35,
MARCHF6, REV3L, MSH2, XPO4, TAF2, ZNF443, RAB22A, RO60, NEDD1, BMS1P2, ZNF623, CENPL, COA7, SP4, PDS5A, DEPDC1, AGO2, MRPL3, ZNF14, ZNF146, HAT1, SKP2, CEP295, NLN, DUXAP9,
CLOCK, MAP3K2, ZNF252P, RFWD3, USP46, TRNT1, EML4, ZNF250, RANBP17, DGKH, SEH1L, TIPIN, NDC80, ZNF845, ASAH2B, FANCC, PTPN4, SLC25A32, RFC1, DNAJB14, TRPM7, SYNCRIP, TAF5, METTL6, HLTF,
ZNF669, ZNF695, ZNF420, SET, PARPBP, MAP3K7, CHORDC1, SMC3, CKAP2, DPY19L4, RFC3, KIF23, TMPO, CDC40, SKA3, ZNF627, ZNF654, ZNF714, NUDCD1, YES1, RLF, PDS5B, ERCC8, BTBD7, CCDC138,
MIER3, PRIM1, NOL8, HAUS6, KIF15, RBMX, OSBPL11, TYW5, HSF2, NUP160, GINS1, ZBTB33, ZRANB3, CNOT10, VMA21, SIX4, ATAD2, MRE11, C4orf46, ZNF184, DEK, ZNF480, POLA1, ASF1A, ZNF484
